Organism: Homo sapiens
Source: Enrichr library Rummagene signatures
Set type: gene sets mined from supplementary tables of open-access papers
Resource: https://rummagene.com/

Labelled up (219):
AAAS, ABCE1, AGFG1, AHCTF1, AKAP8L, ALKBH5, ALYREF, ARC, ATM, ATR, ATXN2, BCCIP, BICD1, BICD2, CASC3, CCT2, CCT3, CCT4, CCT5, CCT6A, CCT7, CCT8, CDC40, CHTOP, CKAP5,
CPSF1, CPSF2, CPSF3, CPSF4, CPSF6, DCP2, DDX19A, DDX19B, DDX25, DDX39A, DDX39B, DHX36, DHX38, DHX9, DKC1, EIF4A3, EIF4E, EIF5A, EIF5A2, EIF5AL1, EIF6, ENY2, EXOSC10, EXOSC2, EXOSC3,
FBL, FIP1L1, FLOT1, FMR1, FYTTD1, G3BP2, GLE1, HHEX, HNRNPA1, HNRNPA1L2, HNRNPA1L3, HNRNPA2B1, HNRNPA3, HNRNPU, HSF1, IGF2BP2, IGF2BP3, IWS1, KHDRBS1, KHSRP, KIF5C, LRPPRC, LTV1, MAGOH, MAGOHB,
MCM3AP, MEX3D, MRPL18, MVP, MX1, MX2, MYO1C, NAF1, NCBP1, NCBP2, NCBP2L, NCBP3, NDC1, NHP2, NMD3, NOL6, NOP10, NOP58, NPM1, NUP107, NUP133, NUP153, NUP155, NUP160, NUP188,
NUP205, NUP210, NUP214, NUP35, NUP37, NUP42, NUP43, NUP50, NUP54, NUP62, NUP85, NUP88, NUP93, NUP98, NUTF2, NXF1, NXT1, NXT2, PABPN1, PARN, PARP11, PCID2, PHAX, PIH1D1, PNPT1,
POLDIP3, POLR2D, POM121, POM121B, POM121C, PRPF18, PRPF6, PURA, QKI, RAE1, RAN, RANBP17, RBFOX1, RBM15B, RBM26, RBM27, RFTN1, RFTN2, RIOK2, RNPS1, RPS15, RPSA, RPSA2, RRS1, RUVBL1,
RUVBL2, SARNP, SDAD1, SEC13, SEH1L, SENP2, SETD2, SFPQ, SHQ1, SIDT1, SIDT2, SLBP, SLU7, SMG1, SMG5, SMG6, SMG7, SNUPN, SRRM1, SRSF1, SRSF11, SRSF2, SRSF3, SRSF4, SRSF5,
SRSF6, SRSF7, SRSF9, SSB, SUPT6H, SYMPK, TCP1, TERF1, TERF2, TGFBR2, THOC1, THOC2, THOC3, THOC5, THOC6, THOC7, TNKS, TOMM20, TPR, TSC1, TST, U2AF1, U2AF1L4, U2AF2, UPF1,
UPF2, UPF3A, UPF3B, WDR33, WRAP53, XPO1, XPO5, XPO7, XPOT, YTHDC1, ZC3H11A, ZC3H11B, ZC3H3, ZFP36, ZFP36L1, ZNF385A, ZNF593, ZNHIT3, ZNHIT6

Set: PMC8226033-Table 8.XLSX-BP-Up-Unnamed 6
Study: PMC8226033
